Organism: Rattus norvegicus
Source: Rat Genome Database, Mammalian Phenotype annotations

Genes whose perturbation gives this phenotype (1):
- Ednrb (endothelin receptor type B): PMID:21915282

Further genes annotated to more specific terms (1):
Aire

Phenotype: hypopigmentation
dilution of pigment in any or all tissues or a part of a tissue
Identifier: MP:0005408
Parent terms: is a pigmentation phenotype
Child terms with annotated genes: decreased skin pigmentation (1)
